Organism: Homo sapiens
Source: Enrichr library Virus-Host PPI P-HIPSTer 2020
Set type: human proteins that interact, or are predicted to interact, with a virus or viral protein
Resource: http://phipster.org/

Genes (32):
- AMBP (alpha-1-microglobulin/bikunin precursor)
- APP (amyloid beta precursor protein)
- ARRB2 (arrestin beta 2)
- ATM (ATM serine/threonine kinase)
- BAG3 (BAG cochaperone 3)
- BRCA1 (BRCA1 DNA repair associated)
- CSNK2A1 (casein kinase 2 alpha 1)
- CTNNB1 (catenin beta 1)
- DDX3X (DEAD-box helicase 3 X-linked)
- ELAVL1 (ELAV like RNA binding protein 1)
- EP300 (EP300 lysine acetyltransferase)
- FN1 (fibronectin 1)
- GAPDH (glyceraldehyde-3-phosphate dehydrogenase)
- GRB2 (growth factor receptor bound protein 2)
- ITGA4 (integrin subunit alpha 4)
- NPM1 (nucleophosmin 1)
- PAICS (phosphoribosylaminoimidazole carboxylase and phosphoribosylaminoimidazolesuccinocarboxamide synthase)
- RAD23B (RAD23 nucleotide excision repair protein B)
- SPINT2 (serine peptidase inhibitor, Kunitz type 2)
- SQSTM1 (sequestosome 1)
- SRC (SRC proto-oncogene, non-receptor tyrosine kinase)
- STAT1 (signal transducer and activator of transcription 1)
- STAT3 (signal transducer and activator of transcription 3)
- SUMO1 (small ubiquitin like modifier 1)
- SUMO2 (small ubiquitin like modifier 2)
- UBC (ubiquitin C)
- UBD (ubiquitin like modifier D)
- VCP (valosin containing protein)
- YWHAE (tyrosine 3-monooxygenase/tryptophan 5-monooxygenase activation protein epsilon)
- YWHAG (tyrosine 3-monooxygenase/tryptophan 5-monooxygenase activation protein gamma)
- YWHAQ (tyrosine 3-monooxygenase/tryptophan 5-monooxygenase activation protein theta)
- YWHAZ (tyrosine 3-monooxygenase/tryptophan 5-monooxygenase activation protein zeta)

Set: Dengue virus 4 nonstructural protein NS3 (gene: flavivirus polyprotein)
